Organism: Homo sapiens
Source: Human Phenotype Ontology gene annotations

Genes with this phenotype in their diseases (5):
- IFITM5 (interferon induced transmembrane protein 5): osteogenesis imperfecta type 5 (OMIM:610967, 4/7)
- KRT16 (keratin 16): Pachyonychia congenita (ORPHA:2309, very frequent)
- KRT6B (keratin 6B): Pachyonychia congenita (ORPHA:2309, very frequent)
- KRT17 (keratin 17): Pachyonychia congenita (ORPHA:2309, very frequent)
- KRT6A (keratin 6A): Pachyonychia congenita (ORPHA:2309, very frequent)

Phenotype: Hyperplastic callus formation
Increased growth of callus, the bony and cartilaginous material that forms a connecting bridge across a bone fracture during fracture healing.
Identifier: HP:0030268
Parent terms: is a Abnormal skeletal morphology
